Organism: Mus musculus
Source: Enrichr library MGI Mammalian Phenotype Level 4 2024
Set type: genes associated with a phenotype
Resource: http://www.informatics.jax.org/

Genes (15):
Acer1, C8ORF44-SGK3, Cchcr1, Ercc2, Foxn1, Gata3, Gsdma, Hoxc13, Krt75, Liph, Pkp3, Sox21, Sp6, Tgm3, Tmem79

Set: Abnormal Hair Cuticle MP:0003810
